medial cortex
Nakaseomyces glabratus CBS 138, Gene Ontology annotations

A medial cortical band overlaying the nucleus which acts as a landmark for contractile ring positioning and plays a role in cell cycle regulation.

Identifier: GO:0031097
Synonyms: medial ring
Parent terms: is a cell cortex region; part of cell division site
Child terms with annotated genes: medial cortex septin ring (5); medial cortical node (8)
Aspect: cellular component
Evidence codes: IEA electronic annotation

Genes annotated directly: located in, IEA (22):
RHO1, CAGL0G06358g, PFY1, CAGL0G02805g, CAP2, CAGL0B02035g, CAGL0F00671g, CAGL0J00693g, CAGL0E03564g, CAGL0M01650g, CAGL0K10318g, CAGL0K03487g, CAGL0K12892g, COF1, CAGL0M11396g, CAGL0G08822g, CAGL0I07249g, CAGL0G09735g, CAGL0K01595g, CAGL0J08206g, CAGL0L07788g, CAGL0G03509g

Further genes annotated to more specific terms (9):
CAGL0J08228g, CAGL0I01188g, CAGL0F05885g, CAGL0G06754g, CAGL0F00275g, CAGL0H00891g, CAGL0F07491g, CAGL0G10065g, CAGL0J03872g
